# Evans Syndrome, Immunodeficiency, and Premature Immunosenescence associated with Tripeptidyl-Peptidase II Deficiency

Organism: Rattus norvegicus
Source: Rat Genome Database disease ontology annotations
Evidence codes: ISO sequence orthology

Genes annotated directly (1):
- Tpp2 (tripeptidyl peptidase 2): ISO from ClinVar PMID:16199547

Identifier: DOID:9009063
Parent terms: is a primary immunodeficiency disease; is a Evans' syndrome
